# positive regulation of DNA strand elongation

Organism: Macaca mulatta
Source: Gene Ontology annotations
Aspect: biological process
Evidence codes: IEA electronic annotation

Any process that increases the rate, frequency or extent of DNA strand elongation. DNA strand elongation is the DNA metabolic process in which an existing DNA strand is extended by activities including the addition of nucleotides to the 3' end of the strand.

Genes annotated directly (1):
- POT1 (protection of telomeres 1): involved in, IEA

Identifier: GO:0060383
Parent terms: is a positive regulation of DNA metabolic process; is a regulation of DNA strand elongation
Regulates: positively regulates DNA strand elongation
